# abolished histone H3-K9 methylation during vegetative growth

Organism: Schizosaccharomyces pombe
Source: PomBase single-locus phenotype annotations

A cellular process phenotype observed in the vegetative growth phase of the life cycle in which methylation of lysine at position 9 of histone H3 does not occur.

Genes whose perturbation gives this phenotype (3):
- clr4 (histone lysine H3-K9 methyltransferase (Suv39) Clr4): clr4-G341D (amino_acid_mutation, Not assayed or wild type, Western blot assay) PMID:11242054
- dcr1 (dicer): dcr1delta (deletion, Chromatin immunoprecipitation experiment) PMID:21847092; dcr1-SHSS (amino_acid_mutation, Not assayed or wild type, Chromatin immunoprecipitation experiment) PMID:21847092
- tas3 (RITS complex subunit 3): tas3delta (deletion, reporter gene assay) PMID:14704433

Further genes annotated to more specific terms (12):
- ago1 (argonaute)
- cul4 (CLRC complex subunit, cullin 4)
- hht3 (histone H3 h3.3)
- lid2 (Lid2 complex histone demethylase subunit Lid2)
- mmi1 (YTH family RNA-binding protein Mmi1)
- poz1 (protein Poz1)
- red1 (protein Red1)
- rrp6 (exosome 3'-5' exoribonuclease subunit Rrp6)
- sir2 (histone deacetylase, Sirtuin family, NAD-dependent Sir2)
- ssm4 (dynactin microtubule-binding subunit, p150-Glued Ssm4)
- stc1 (CLRC complex-Argonaute linker protein Stc1)
- tls1 (splicing factor Tls1)

Identifier: FYPO:0002566
Synonyms: abolished histone H3 K9 methylation during vegetative growth; abolished histone H3K9me during vegetative growth; abolished histone lysine H3 K9 methylation during vegetative growth; histone H3-K9 methylation abolished during vegetative growth; histone H3-K9 methylation absent during vegetative growth
Parent terms: is a abnormal histone H3-K9 methylation during vegetative growth; is a abolished histone methylation during vegetative growth
Child terms with annotated genes: abolished histone H3-K9 methylation at telomere during vegetative growth (4); abolished histone H3-K9 methylation at centromere outer repeat during vegetative growth (2); abolished histone H3-K9 dimethylation at heterochromatin island at meiotic gene during vegetative growth (4); abolished histone H3-K9 dimethylation during vegetative growth (9); abolished histone H3-K9 methylation at silent mating-type cassette during vegetative growth (3); abolished histone H3-K9 trimethylation at centromere during vegetative growth (2)
